Gene list: Branchial arch defects
Species: Homo sapiens
Database: Enrichr library Rare Diseases AutoRIF Gene Lists
Set type: genes associated with a disease
Resource: https://amp.pharm.mssm.edu/geneshot/

Genes (142):
- SMAD7 (SMAD family member 7)
- FOXA2 (forkhead box A2)
- TFAP2C (transcription factor AP-2 gamma)
- EGR2 (early growth response 2)
- EYA2 (EYA transcriptional coactivator and phosphatase 2)
- TWSG1 (twisted gastrulation BMP signaling modulator 1)
- MAFB (MAF bZIP transcription factor B)
- PAX3 (paired box 3)
- HMX3 (H6 family homeobox 3)
- RUNX2 (RUNX family transcription factor 2)
- NKX2-3 (NK2 homeobox 3)
- GNAI3 (G protein subunit alpha i3)
- SIX4 (SIX homeobox 4)
- TBX2 (T-box transcription factor 2)
- RAN (RAN, member RAS oncogene family)
- HOXA3 (homeobox A3)
- FGFR1 (fibroblast growth factor receptor 1)
- SPRY1 (sprouty RTK signaling antagonist 1)
- AKAP8L (A-kinase anchoring protein 8 like)
- DROSHA (drosha ribonuclease III)
- ACE (angiotensin I converting enzyme)
- MSX1 (msh homeobox 1)
- TBR1 (T-box brain transcription factor 1)
- BRD4 (bromodomain containing 4)
- FAS (Fas cell surface death receptor)
- ALX4 (ALX homeobox 4)
- GAL (galanin and GMAP prepropeptide)
- TLX1 (T cell leukemia homeobox 1)
- MEF2C (myocyte enhancer factor 2C)
- PITX3 (paired like homeodomain 3)
- SHF (Src homology 2 domain containing F)
- FGF8 (fibroblast growth factor 8)
- HAND1 (heart and neural crest derivatives expressed 1)
- TWIST1 (twist family bHLH transcription factor 1)
- HMX1 (H6 family homeobox 1)
- DLX2 (distal-less homeobox 2)
- NODAL (nodal growth differentiation factor)
- REN (renin)
- SP7 (Sp7 transcription factor)
- GSC (goosecoid homeobox)
- RAC1 (Rac family small GTPase 1)
- SATB2 (SATB homeobox 2)
- CTNNB1 (catenin beta 1)
- HOXB2 (homeobox B2)
- HCFC1 (host cell factor C1)
- TGFBR2 (transforming growth factor beta receptor 2)
- AKAP8 (A-kinase anchoring protein 8)
- HDAC1 (histone deacetylase 1)
- WNT5A (Wnt family member 5A)
- PBX1 (PBX homeobox 1)
- SMAD1 (SMAD family member 1)
- WNT5B (Wnt family member 5B)
- HOXB1 (homeobox B1)
- DICER1 (dicer 1, ribonuclease III)
- EDN1 (endothelin 1)
- SIX1 (SIX homeobox 1)
- TCOF1 (treacle ribosome biogenesis factor 1)
- FOXI1 (forkhead box I1)
- BCR (BCR activator of RhoGEF and GTPase)
- TFAP2A (transcription factor AP-2 alpha)
- PGC (progastricsin)
- SNRPN (small nuclear ribonucleoprotein polypeptide N)
- SIX2 (SIX homeobox 2)
- CYP26B1 (cytochrome P450 family 26 subfamily B member 1)
- DLX5 (distal-less homeobox 5)
- HOXA1 (homeobox A1)
- HAND2 (heart and neural crest derivatives expressed 2)
- TBX1 (T-box transcription factor 1)
- RSPO2 (R-spondin 2)
- TG (thyroglobulin)
- GBX2 (gastrulation brain homeobox 2)
- DLX1 (distal-less homeobox 1)
- HOXA2 (homeobox A2)
- ECE1 (endothelin converting enzyme 1)
- CYP26A1 (cytochrome P450 family 26 subfamily A member 1)
- SALL4 (spalt like transcription factor 4)
- HP (haptoglobin)
- DACH1 (dachshund family transcription factor 1)
- RB1 (RB transcriptional corepressor 1)
- EGF (epidermal growth factor)
- RARS1 (arginyl-tRNA synthetase 1)
- DKK1 (dickkopf Wnt signaling pathway inhibitor 1)
- EYA1 (EYA transcriptional coactivator and phosphatase 1)
- FOXN1 (forkhead box N1)
- SOX10 (SRY-box transcription factor 10)
- TWIST2 (twist family bHLH transcription factor 2)
- NKX2-5 (NK2 homeobox 5)
- MAF (MAF bZIP transcription factor)
- APAF1 (apoptotic peptidase activating factor 1)
- EDNRA (endothelin receptor type A)
- TES (testin LIM domain protein)
- CASP3 (caspase 3)
- AHR (aryl hydrocarbon receptor)
- DLX6 (distal-less homeobox 6)
- MYF5 (myogenic factor 5)
- PRX (periaxin)
- PAX2 (paired box 2)
- GLI2 (GLI family zinc finger 2)
- GCM2 (GCM transcription factor 2)
- PAX9 (paired box 9)
- COL2A1 (collagen type II alpha 1 chain)
- RHO (rhodopsin)
- MMACHC (metabolism of cobalamin associated C)
- C2 (complement C2)
- FOXL2 (forkhead box L2)
- SOX9 (SRY-box transcription factor 9)
- TRPS1 (transcriptional repressor GATA binding 1)
- INS (insulin)
- PITX2 (paired like homeodomain 2)
- OTX2 (orthodenticle homeobox 2)
- FOXC1 (forkhead box C1)
- KIT (KIT proto-oncogene, receptor tyrosine kinase)
- JAG1 (jagged canonical Notch ligand 1)
- FGF3 (fibroblast growth factor 3)
- FRS2 (fibroblast growth factor receptor substrate 2)
- PAX1 (paired box 1)
- PRDM1 (PR/SET domain 1)
- DLX3 (distal-less homeobox 3)
- MSX2 (msh homeobox 2)
- POLE (DNA polymerase epsilon, catalytic subunit)
- WNT1 (Wnt family member 1)
- PITX1 (paired like homeodomain 1)
- MAL (mal, T cell differentiation protein (MAL blood group))
- BARX1 (BARX homeobox 1)
- LRP6 (LDL receptor related protein 6)
- SHH (sonic hedgehog signaling molecule)
- EPHA4 (EPH receptor A4)
- PLCB4 (phospholipase C beta 4)
- HIRA (histone cell cycle regulator)
- GATA3 (GATA binding protein 3)
- SMO (smoothened, frizzled class receptor)
- SEM1 (SEM1 26S proteasome subunit)
- KY (kyphoscoliosis peptidase)
- ALX1 (ALX homeobox 1)
- ISL1 (ISL LIM homeobox 1)
- FGF10 (fibroblast growth factor 10)
- CXCR4 (C-X-C motif chemokine receptor 4)
- RARA (retinoic acid receptor alpha)
- TBX4 (T-box transcription factor 4)
- BMP4 (bone morphogenetic protein 4)
- STAR (steroidogenic acute regulatory protein)
- CXCL12 (C-X-C motif chemokine ligand 12)
